Organism: Rattus norvegicus
Source: Alliance of Genome Resources disease annotations
Further genes annotated only to more specific terms: 1026
Evidence codes: IDA direct assay; IEA electronic annotation; IEP expression pattern; IMP mutant phenotype

Associated genes (32):
- Hmox1 (heme oxygenase 1): implicated via orthology, IEA based on HMOX1 (Hsa)
- Apc (APC regulator of WNT signaling pathway): implicated via orthology, IEA based on APC (Hsa)
- Llgl2 (LLGL scribble cell polarity complex component 2): implicated via orthology, IEA based on l(2)gl (Dme)
- Tnni1 (troponin I1, slow skeletal type): implicated via orthology, IEA based on wupA (Dme)
- Gstm1 (glutathione S-transferase mu 1): marker via orthology, IEA based on GSTM1 (Hsa)
- Gstm2 (glutathione S-transferase mu 2): marker via orthology, IEA based on GSTM1 (Hsa)
- Ptgs2 (prostaglandin-endoperoxide synthase 2): implicated, IMP PMID:17675820
- Tnni3 (troponin I3, cardiac type): implicated via orthology, IEA based on wupA (Dme)
- Alb (albumin): marker via orthology, IEA based on ALB (Hsa)
- Nras (NRAS proto-oncogene, GTPase): implicated via orthology, IEA based on Ras85D (Dme)
- Llgl1 (LLGL scribble cell polarity complex component 1): implicated via orthology, IEA based on l(2)gl (Dme)
- Nat2 (N-acetyltransferase 2): implicated via orthology, IEA based on NAT1 (Hsa)
- Mgmt (O-6-methylguanine-DNA methyltransferase): implicated via orthology, IEA based on MGMT (Hsa)
- Lta4h (leukotriene A4 hydrolase): marker, IEP PMID:12865451
- Notch2 (notch receptor 2): implicated via orthology, IEA based on N (Dme)
- Sphk1 (sphingosine kinase 1): marker, IEP PMID:16319132
- Angpt2 (angiopoietin 2): marker, IEP PMID:10373119
- Ctns (cystinosin, lysosomal cystine transporter): implicated via orthology, IEA based on ERS1 (Sce)
- Notch3 (notch receptor 3): implicated via orthology, IEA based on N (Dme)
- Kras (KRAS proto-oncogene, GTPase): implicated via orthology, IEA based on Ras85D (Dme)
- Nat1 (N-acetyltransferase 1): implicated via orthology, IEA based on NAT1 (Hsa)
- Nat3 (N-acetyltransferase 3): implicated via orthology, IEA based on NAT1 (Hsa)
- Men1 (menin 1): implicated via orthology, IEA based on MEN1 (Hsa)
- Strap (serine/threonine kinase receptor associated protein): implicated via orthology, IEA based on STRAP (Hsa)
- Notch1 (notch receptor 1): implicated via orthology, IEA based on N (Dme)
- Eno2 (enolase 2): marker via orthology, IEA based on ENO2 (Hsa)
- Hrasl1 (HRas proto-oncogene, GTPase like 1): implicated via orthology, IEA based on Ras85D (Dme)
- Reg1a (regenerating family member 1 alpha): implicated via orthology, IEA based on REG1A (Hsa)
- Hras (HRas proto-oncogene, GTPase): implicated via orthology, IEA based on Ras85D (Dme)
- Nap1l1 (nucleosome assembly protein 1-like 1): marker via orthology, IEA based on NAP1L1 (Hsa)
- Tnni2 (troponin I2, fast skeletal type): implicated via orthology, IEA based on wupA (Dme)
- Hsp90aa1 (heat shock protein 90 alpha family class A member 1): implicated, IDA PMID:19322027

Disease: adenocarcinoma
A carcinoma that has material basis in abnormally proliferating cells, derives from epithelial cells, which originate in glandular tissue.
Identifier: DOID:299
Synonyms: adenocarcinomas; basal cell adenocarcinoma; basal cell adenocarcinomas; oxyphilic adenocarcinoma; oxyphilic adenocarcinomas
Parent terms: is a carcinoma
Child terms with annotated genes: colorectal adenocarcinoma (119); large intestine adenocarcinoma (60); breast lobular carcinoma (9); gastroesophageal adenocarcinoma (1); thyroid gland adenocarcinoma (36); pancreatic endocrine carcinoma (9); prostate adenocarcinoma (35); endometrial adenocarcinoma (23); acinar cell carcinoma (3); mucinous adenocarcinoma (7); cystadenocarcinoma (8); papillary adenocarcinoma (31); cutaneous Paget's disease (1); breast adenocarcinoma (11); signet ring cell adenocarcinoma (3); gallbladder adenocarcinoma (4); choriocarcinoma (11); cervical adenocarcinoma (6); ovary adenocarcinoma (6); gastric adenocarcinoma (52); lung adenocarcinoma (160); adrenocortical carcinoma (1); pancreatic adenocarcinoma (69); renal cell carcinoma (240); clear cell adenocarcinoma (2); adenosquamous carcinoma (4); bile duct adenocarcinoma (131); small intestine adenocarcinoma (4); esophagus adenocarcinoma (43); tubular adenocarcinoma (3); nasal cavity adenocarcinoma (1); adenocarcinoma in situ (1); hepatocellular carcinoma (521); Ductal Carcinoma (211)
